malate transmembrane transporter activity
Schizosaccharomyces pombe, Gene Ontology annotations

Enables the transfer of malate from one side of a membrane to the other. Malate is a chiral hydroxydicarboxylic acid, hydroxybutanedioic acid. The (+) enantiomer is an important intermediate in metabolism as a component of both the TCA cycle and the glyoxylate cycle.

Identifier: GO:0015140
Parent terms: is a C4-dicarboxylate transmembrane transporter activity
Child terms with annotated genes: malate:proton symporter activity (1)
Aspect: molecular function
Evidence codes: IEA electronic annotation; IMP mutant phenotype

Genes annotated directly (2):
- SPOM_SPCC794.06 (TDT malic acid transporter): enables, IEA
- mae1 (plasma membrane malate/succinate:proton symporter Mae1): enables, IMP PMID:8750236; IEA
